# MED15 (mediator complex subunit 15)

Organism: Homo sapiens
Source: RegNetwork

Targets (11):
- ATP5F1C (ATP synthase F1 subunit gamma)
- MED25 (mediator complex subunit 25)
- FHL3 (four and a half LIM domains 3)
- MLLT6 (MLLT6, PHD finger containing)
- PLSCR1 (phospholipid scramblase 1)
- ATXN1 (ataxin 1)
- UBC (ubiquitin C)
- TRIM11 (tripartite motif containing 11)
- NCF2 (neutrophil cytosolic factor 2)
- SMAD3 (SMAD family member 3)
- SMAD2 (SMAD family member 2)
